negative regulation of glycogen synthase activity, transferring glucose-1-phosphate (GO:1904227)
Homo sapiens, miEAA, GO Annotations indirect mature

microRNAs (4):
- hsa-let-7b-5p
- hsa-let-7c-5p
- hsa-miR-744-5p
- hsa-miR-149-5p
